GO term: SRP-dependent cotranslational protein targeting to membrane, translocation
Species: Caenorhabditis elegans
Database: Gene Ontology annotations
Description: The process during cotranslational membrane targeting wherein proteins move across a membrane. SRP and its receptor initiate the transfer of the nascent chain across the endoplasmic reticulum (ER) membrane; they then dissociate from the chain, which is transferred to a set of transmembrane proteins, collectively called the translocon. Once the nascent chain translocon complex is assembled, the elongating chain passes directly from the large ribosomal subunit into the centers of the translocon, a protein-lined channel within the membrane. The growing chain is never exposed to the cytosol and does not fold until it reaches the ER lumen.
Identifier: GO:0006616
Synonyms: SRP-dependent cotranslational membrane targeting, translocation; SRP-dependent cotranslational protein-membrane targeting, translocation; translocation during SRP-dependent cotranslational protein targeting to membrane
Parent terms: is a intracellular protein transmembrane transport; part of SRP-dependent cotranslational protein targeting to membrane
Aspect: biological process
Evidence codes: IBA biological aspect of ancestor; IEA electronic annotation; ISS sequence or structural similarity

Genes annotated directly (1):
- tram-1 (Translocating chain-associated membrane protein): involved in, IEA; ISS PMID:19424872

Genes annotated directly: involved in, IBA (5):
- F21D5.7 (Signal recognition particle 54 kDa protein)
- F25G6.8 (Signal recognition particle 14 kDa protein)
- F25G6.9 (Signal recognition particle 14 kDa protein)
- sec-61.A (Translocon Sec61/SecY plug domain-containing protein)
- sec-61.B (Protein transport protein Sec61 subunit beta)
